Phenotype: Urinary bladder inflammation
Species: Homo sapiens
Database: Human Phenotype Ontology gene annotations
Description: Inflammation of the urinary bladder.
Identifier: HP:0100577
Synonyms: Cystitis of the urinary bladder
Parent terms: is a Increased inflammatory response; is a Abnormal bladder morphology

Genes with this phenotype in their diseases (2):
- ITGB4 (integrin subunit beta 4): Junctional epidermolysis bullosa with pyloric atresia (ORPHA:79403, frequent)
- ITGA6 (integrin subunit alpha 6): Junctional epidermolysis bullosa with pyloric atresia (ORPHA:79403, frequent)
